PRKACB IDG kinase ARCHS4 coexpression
Homo sapiens, Enrichr library ARCHS4 IDG Coexp

Set type: genes whose expression correlates most with the named gene across public RNA-seq samples
Resource: http://amp.pharm.mssm.edu/archs4

Genes (299):
ACSL6, ADAM11, ADAM22, ADCY1, AGAP2, AJAP1, AK5, AKAP11, ANK2, ANKS1B, APBA1, APBB1, APLP1, ARHGDIG, ARHGEF9, ARNT2, ARPP19, ASTN1, ATP1A3, ATP1B1, ATP2B2, ATP2B3, ATP6V0A1, ATP6V1G2, ATP8A1,
ATP9A, ATRNL1, BRSK1, BSN, C11orf87, C1QL3, CA11, CABP1, CACNB4, CACNG3, CADM2, CADM3, CALM1, CALM3, CALN1, CAMK2A, CAMK2B, CAMK2N1, CAMK4, CAMKK2, CCK, CDK5R2, CEND1, CHN1, CHRM1,
CLASP2, CLCN4, CLIP3, CLVS2, CNKSR2, CNTN1, CNTNAP4, CPEB3, CPLX1, CPLX2, CREG2, CTXN3, DCLK1, DIRAS2, DLG2, DLG4, DLGAP1, DNAJC6, DNM1, DNM3, DOCK3, DYNC1I1, EDIL3, ELMO1, ENO2,
EPS15, ERMN, FAIM2, FAM131B, FAM163B, FRMPD4, FRRS1L, FUT9, GABBR1, GABRA1, GABRA4, GABRA5, GABRA6, GABRD, GABRG1, GABRG2, GAS7, GNAO1, GPR158, GPRASP1, GRIA2, GRIN1, GRIN2A, GRIN2B, GRM5,
GUCY1A2, HCN1, HPCA, HPCAL4, HSPA12A, HTR5A, IDS, IPCEF1, IQSEC3, JPH3, JPH4, KCNA1, KCNA2, KCNC2, KCNH1, KCNH5, KCNJ9, KCNQ2, KCNS2, KCNT1, KCTD16, KIAA0513, KIF1A, KIF1B, KIF3C,
KIF5A, LANCL1, LGI3, LMBRD2, LONRF2, LRRC7, LYNX1, MAGEL2, MAP1A, MAP2, MAPK8IP2, MAPRE2, MAPRE3, MAPT, MBP, MEF2C, MICU3, MOBP, MPPED1, MTURN, MYO5A, MYRIP, MYT1L, NALCN, NAP1L2,
NAP1L3, NAP1L5, NCAM2, NCDN, NCS1, NDFIP1, NDRG4, NECAB1, NETO1, NGEF, NMNAT2, NOS1AP, NPTXR, NRGN, NRXN2, NRXN3, NTRK3, OLFM1, OPALIN, OPCML, OTUD7A, PACSIN1, PAFAH1B1, PCDHGC5, PCLO,
PEX5L, PGAP4, PHF24, PHYHIP, PIK3R1, PJA2, PLCB1, PLP1, PLPPR4, PNMA2, PNMA3, PNMA8A, PNMA8B, PPFIA2, PPM1L, PPP2R2B, PPP2R2C, PPP3CA, PPP3R1, PREPL, PRKAR1A, PRKAR1B, PRKCB, PRKCE, PRNP,
PRR18, PRRT2, PRUNE2, PSD, PSD3, PTER, PTPRD, PURA, RAB3A, RAB3C, RAB6B, RAPGEF4, RAPGEF5, RASGRF1, RBFOX1, RCAN2, REPS2, RGS7, RGS7BP, RIMS1, RIMS3, RORB, RPH3A, RTN1, RTN3,
RUNDC3A, SCAMP5, SCD5, SCN1A, SCN2A, SCN2B, SCN3B, SCN8A, SEC14L5, SECISBP2L, SEPTIN3, SEPTIN4, SEPTIN5, SERINC1, SGIP1, SH3GL2, SHC3, SLC12A5, SLC17A7, SLC1A2, SLC24A2, SLC2A13, SLC4A10, SLC6A17, SLC6A7,
SLC8A1, SLC8A2, SLC9A6, SMIM43, SNAP25, SNAP91, SNCB, SNPH, SPARCL1, SPOCK1, SPTBN4, SRCIN1, ST8SIA3, STX1B, STXBP1, STXBP5L, SULT4A1, SV2A, SV2B, SVOP, SYN1, SYN2, SYNGR1, SYNJ1, SYNPR,
SYP, SYT1, SYT11, SYT16, TMEM130, TMEM144, TMEM151B, TMEM178A, TMEM59L, TMOD2, TPPP, TRIM2, TSPAN7, TSPYL4, TTLL7, TUBB4A, UNC13A, VAMP2, VSNL1, VXN, YWHAG, YWHAH, ZNF365, ZNF483
